Lymph_Node-erythrocyte
Homo sapiens, Harmonizome dataset Tabula Sapiens Gene-Cell Associations

erythrocyte from lymph node associated with CL_0000232 (Tabula Sapiens)

Set type: cell type
Association: gene-cell type associations by differential expression of gene across cell types
Measurement: gene expression by RNA-seq

Genes (100):
- RHD (Rh blood group D antigen)
- SLC4A1 (solute carrier family 4 member 1 (Diego blood group))
- HEMGN (hemogen)
- RHAG (Rh associated glycoprotein)
- GYPB (glycophorin B (MNS blood group))
- RHCE (Rh blood group CcEe antigens)
- GYPE (glycophorin E (MNS blood group))
- HBZ (hemoglobin subunit zeta)
- PHOSPHO1 (phosphoethanolamine/phosphocholine phosphatase 1)
- TRIM58 (tripartite motif containing 58)
- TSPO2 (translocator protein 2)
- CA1 (carbonic anhydrase 1)
- AHSP (alpha hemoglobin stabilizing protein)
- SNCA (synuclein alpha)
- SPTA1 (spectrin alpha, erythrocytic 1)
- HMBS (hydroxymethylbilane synthase)
- ALAS2 (5'-aminolevulinate synthase 2)
- HBA2 (hemoglobin subunit alpha 2)
- RFESD (Rieske Fe-S domain containing)
- HBA1 (hemoglobin subunit alpha 1)
- KLF1 (KLF transcription factor 1)
- RUNDC3A (RUN domain containing 3A)
- FECH (ferrochelatase)
- GFI1B (growth factor independent 1B transcriptional repressor)
- TTN (titin)
- PRPS2 (phosphoribosyl pyrophosphate synthetase 2)
- ANK1 (ankyrin 1)
- BPGM (bisphosphoglycerate mutase)
- TPM1 (tropomyosin 1)
- HACD1 (3-hydroxyacyl-CoA dehydratase 1)
- SLC25A37 (solute carrier family 25 member 37)
- TMCC2 (transmembrane and coiled-coil domain family 2)
- HBQ1 (hemoglobin subunit theta 1)
- CA2 (carbonic anhydrase 2)
- CSTB (cystatin B)
- MYL4 (myosin light chain 4)
- ACP5 (acid phosphatase 5, tartrate resistant)
- ATP1B2 (ATPase Na+/K+ transporting subunit beta 2)
- TFR2 (transferrin receptor 2)
- EPB42 (erythrocyte membrane protein band 4.2)
- PDZK1IP1 (PDZK1 interacting protein 1)
- AKR1B1 (aldo-keto reductase family 1 member B)
- CLIC3 (CLIC family member 3)
- TMOD1 (tropomodulin 1)
- STRADB (STE20 related adaptor beta)
- ABCG2 (ATP binding cassette subfamily G member 2 (JR blood group))
- SLC16A4 (solute carrier family 16 member 4)
- GCHFR (GTP cyclohydrolase I feedback regulator)
- APOBEC2 (apolipoprotein B mRNA editing enzyme catalytic subunit 2)
- FDX1 (ferredoxin 1)
- DNAJC6 (DnaJ heat shock protein family (Hsp40) member C6)
- KCNH2 (potassium voltage-gated channel subfamily H member 2)
- TESC (tescalcin)
- MDH1 (malate dehydrogenase 1)
- DPF3 (double PHD fingers 3)
- EIF1AY (eukaryotic translation initiation factor 1A Y-linked)
- NT5M (5',3'-nucleotidase, mitochondrial)
- YPEL4 (yippee like 4)
- GIPC2 (GIPC PDZ domain containing family member 2)
- GDF15 (growth differentiation factor 15)
- OSBP2 (oxysterol binding protein 2)
- FTL (ferritin light chain)
- PRDX2 (peroxiredoxin 2)
- S100A9 (S100 calcium binding protein A9)
- ARHGAP42 (Rho GTPase activating protein 42)
- MYH10 (myosin heavy chain 10)
- SLC16A1 (solute carrier family 16 member 1)
- SOX6 (SRY-box transcription factor 6)
- SMIM1 (small integral membrane protein 1 (Vel blood group))
- TRIM24 (tripartite motif containing 24)
- SPTB (spectrin beta, erythrocytic)
- TRIM10 (tripartite motif containing 10)
- USP28 (ubiquitin specific peptidase 28)
- CHCHD10 (coiled-coil-helix-coiled-coil-helix domain containing 10)
- PEPD (peptidase D)
- RBM38 (RNA binding motif protein 38)
- GMPR (guanosine monophosphate reductase)
- PKLR (pyruvate kinase L/R)
- FAHD1 (FAH domain containing oxaloacetate decarboxylase 1)
- CRB1 (crumbs cell polarity complex component 1)
- XK (X-linked Kx blood group antigen, Kell and VPS13A binding protein)
- ANKRD36C (ankyrin repeat domain 36C)
- SSX2IP (SSX family member 2 interacting protein)
- NME4 (NME/NM23 nucleoside diphosphate kinase 4)
- HIGD1A (HIG1 hypoxia inducible domain family member 1A)
- MSRA (methionine sulfoxide reductase A)
- SLC25A10 (solute carrier family 25 member 10)
- CCDC34 (coiled-coil domain containing 34)
- TMEM97 (transmembrane protein 97)
- GJB6 (gap junction protein beta 6)
- VSTM2L (V-set and transmembrane domain containing 2 like)
- PDHA1 (pyruvate dehydrogenase E1 subunit alpha 1)
- IGF2BP2 (insulin like growth factor 2 mRNA binding protein 2)
- RRM2 (ribonucleotide reductase regulatory subunit M2)
- CTSD (cathepsin D)
- CYB5A (cytochrome b5 type A)
- GATA1 (GATA binding protein 1)
- KIAA1191 (KIAA1191)
- MSMO1 (methylsterol monooxygenase 1)
- LDHB (lactate dehydrogenase B)
